# diadenosine hexaphosphate catabolic process

Organism: Candida parapsilosis CDC317
Source: Gene Ontology annotations
Aspect: biological process
Evidence codes: IEA electronic annotation

The chemical reactions and pathways resulting in the breakdown of diadenosine hexaphosphate.

Genes annotated directly (1):
- CPAR2_100420 (polyphosphatase): acts upstream of or within, IEA

Identifier: GO:1901909
Synonyms: diadenosine hexaphosphate catabolism; diadenosyl hexaphosphate breakdown; diadenosyl hexaphosphate catabolic process; diadenosyl hexaphosphate catabolism; diadenosyl hexaphosphate degradation
Parent terms: is a diadenosine polyphosphate catabolic process
